# primary spermatocyte

Organism: Homo sapiens
Source: Harmonizome dataset TISSUES Curated Tissue Protein Expression Evidence Scores
Set type: tissue
Association: protein-tissue associations by integrating evidence from manual literature curation
Measurement: association by literature curation

A cell derived from a spermatogonium and dividing into two secondary spermatocytes; called also spermiocyte. (BRENDA Tissue and Enzyme Source Ontology, BTO_0001115)

Genes (25):
ATP1B1 H3C12 H3C4 OR7A5 H3C8 OR7A10 H3C3 PRM2 CD46 EXO1 ODF1 DNAI1 AKAP3 WARS1 H3C1 H3C7 H3C11 H3C2 AKAP4 SPACA3 H3C10 SPATA6 H3C6 CCIN IZUMO4
